Gene list: Candida glabrata
Species: Homo sapiens
Database: Enrichr library Rare Diseases GeneRIF Gene Lists
Set type: genes associated with a disease
Resource: https://www.ncbi.nlm.nih.gov/gene/about-generif

Genes (13):
- CARD9 (caspase recruitment domain family member 9)
- CEACAM1 (CEA cell adhesion molecule 1)
- CEACAM6 (CEA cell adhesion molecule 6)
- CX3CL1 (C-X3-C motif chemokine ligand 1)
- CXCL10 (C-X-C motif chemokine ligand 10)
- DEFA3 (defensin alpha 3)
- DEFA5 (defensin alpha 5)
- DEFB1 (defensin beta 1)
- DEFB4A (defensin beta 4A)
- DHFR (dihydrofolate reductase)
- IL22 (interleukin 22)
- IL4 (interleukin 4)
- LAMB3 (laminin subunit beta 3)
